microRNA set: RCOR1
Species: Homo sapiens
Database: miEAA, NPInter mature

microRNAs (42):
hsa-miR-1261, hsa-miR-506-3p, hsa-miR-499a-3p, hsa-miR-3161, hsa-miR-634, hsa-miR-7-1-3p, hsa-miR-3133, hsa-miR-197-3p, hsa-miR-29c-3p, hsa-miR-543, hsa-miR-7-2-3p, hsa-miR-25-3p, hsa-miR-29b-2-5p, hsa-miR-1297, hsa-miR-570-3p, hsa-miR-802, hsa-miR-26b-3p, hsa-miR-377-3p, hsa-miR-624-3p, hsa-miR-29a-3p, hsa-miR-16-2-3p, hsa-miR-3121-3p, hsa-miR-338-3p, hsa-miR-181b-5p, hsa-miR-4311,
hsa-miR-96-3p, hsa-miR-4465, hsa-miR-590-3p, hsa-miR-26a-2-3p, hsa-miR-4282, hsa-miR-1208, hsa-miR-181c-3p, hsa-miR-181a-3p, hsa-miR-124-3p, hsa-miR-541-3p, hsa-miR-181d-5p, hsa-miR-593-3p, hsa-miR-155-3p, hsa-miR-195-3p, hsa-miR-4262, hsa-miR-382-3p, hsa-miR-367-3p
